Organism: Mus musculus
Source: singleCellBase
Tissue: Ilscs

Markers, PMID 32492433 (4):
- Cd41a
- Plek (pleckstrin)
- Pf4 (platelet factor 4)
- Gp9 (glycoprotein 9 platelet)

Cell type: Megakaryocytes, Ilscs
Papers: Endocrine-Exocrine Signaling Drives Obesity-Associated Pancreatic Ductal Adenocarcinoma
